Organism: Canis lupus familiaris
Source: miRDB v6.0
Method: targets predicted by MirTarget, scored from 50 to 100; a score above 80 is most likely real

Predicted targets, score 80 to 90 (17):
MDC1, MAPK10, MEA1, RAPGEF1, C1QTNF6, MRE11, CGRRF1, GAP43, TRIP13, NEU1, FAM168A, DPP8, NFIB, HDDC3, ARRB1, ZC3H6, CCNT2

Predicted targets, score 90 to 100 (13):
ADCK2 ADGRB2 BLOC1S5 CHD7 LOC111089960 LOC119863909 LOC119863934 MSL1 MT1E PAFAH1B1 SLC15A1 TMTC1 ZNF507

Transcript models since retired from RefSeq, score 80 or more (65):
- XM_003433287
- XM_003435066
- XM_003639154
- XM_005615697
- XM_005618779
- XM_005619467
- XM_005621157
- XM_005623589
- XM_005623887
- XM_005626080
- XM_005633319
- XM_005633320
- XM_005633353
- XM_005633491
- XM_005633525
- XM_005633526
- XM_005633528
- XM_005633529
- XM_005634693
- XM_005634694
- XM_005634696
- XM_005635181
- XM_005641960
- XM_014106836
- XM_014106837
- XM_014107314
- XM_014107315
- XM_014107316
- XM_014107479
- XM_014107721
- XM_014107724
- XM_014107725
- XM_014107730
- XM_014107731
- XM_014107732
- XM_014107734
- XM_014107738
- XM_014109250
- XM_014109382
- XM_014109695
- XM_014111498
- XM_014111761
- XM_014111762
- XM_014111763
- XM_014111764
- XM_014112718
- XM_014112719
- XM_014112721
- XM_014112722
- XM_014114327
- XM_014114328
- XM_014114329
- XM_014116482
- XM_014116869
- XM_014117511
- XM_014117759
- XM_014117760
- XM_014117764
- XM_014117765
- XM_014117766
- XM_014118297
- XM_014122619
- XM_014122621
- XM_849522
- XM_859534

microRNA: cfa-miR-759
